positive regulation of sprouting angiogenesis (GO:1903672)
Danio rerio, FishEnrichr library GO Biological Process 2018

Set type: genes annotated to a Gene Ontology biological process

Genes (12):
apela, aplnra, aplnrb, cdc42, egfl6, itgb1a, jcada, mt2, nrp1a, ptger3, syk, zap70
